Erythroid Progenitors 1 Paul Et Al. 2015
Homo sapiens, Enrichr library MAGNET 2023

Set type: genes differentially expressed in disease samples or models against controls
Resource: https://magnet-winterlab.herokuapp.com/

Genes (276):
MKNK2, PFKM, BIRC5, FTSJ1, PHF10, HMGB2, HYAL2, ALAD, RPRD1B, TMC6, CCDC74A, DTL, GPATCH8, COL5A1, FTH1, HARS1, STOM, AGAP1, HNRNPC, MCM7, TAF12, MIER3, ARHGEF12, TRAK2, PHYHIP,
TAL1, TAPT1, CNP, KLHDC3, STEAP3, CITED4, ELL2, NECAP2, PKLR, DNAJB2, TNK2, POP5, ARF5, SLC38A5, FEN1, PPOX, ISCA2, MINPP1, LEPROT, STX2, GPC4, RRM2, AVEN, SNRPB, CD24,
RPL13, KCNN4, BOLA3, ABCG2, GTF2F1, MRPL18, PCYT1A, RNF187, REXO2, NSMCE4A, PSMD5, TSPAN13, HCFC1, ABCG4, SLC22A23, HEBP1, RELA, ADD2, CYTH3, HEMGN, ALDH1A1, GDPD1, RPA2, ABHD16A, ACO1,
COX17, NSF, HS6ST1, DAAM1, CS, SPAG5, GPX4, CTSE, PRDX2, SRP19, IDH3B, FHDC1, SELENBP1, HMGB3, CDK4, MKRN1, UROD, EEF1D, POLR1C, DEK, ZDHHC14, PMM1, EIF3I, TPCN1, E2F4,
TRIM2, SMC2, USP45, DHRS11, ABCA3, PDAP1, TSPAN33, ISG20, FAM53B, GRINA, JOSD2, SLC25A12, UBAC1, IFT140, CTBP1, APEH, MEMO1, SPATA24, CENPN, DDB1, GLRX5, RYK, PABPC4, ST3GAL5, SLC26A1,
SAMD1, KLF3, SLC25A38, HAGH, EEF1E1, PSMF1, CLSPN, CLIC4, TMC8, RANBP10, AURKA, SYF2, LSM4, NINL, E2F2, PSMD9, UROS, CERCAM, EHD1, GPS2, ZC3H18, RHD, ZFPM1, ATP5PO, CDK1,
PPM1L, PAQR9, TOMM22, CDCA3, MGLL, CPOX, FBXO7, COX6A1, TRAF4, KIF22, ABCB6, DCAF7, ANAPC5, TK1, USP4, UQCRFS1, ASAP1, AFG3L2, RPL27A, RNASEH2C, ORC2, PRKAA1, GYPA, SEC14L2, HSPBP1,
OTUB2, NUP133, BRPF3, OASL, MCM5, DDX1, DUT, GFI1B, MGST3, SLC39A8, PRC1, KLHDC8B, EEF2, CENPH, EIF2D, RAD23A, ATP5F1B, RECQL4, POLQ, RGS12, UBE2L6, KLF1, ATF4, TMEM14C, NR1I4,
MRPL28, ISCA1, BSG, PHB2, RFC4, NUDT19, PLA2G12A, RFX2, CREG1, CYB5R3, ORC5, CDT1, NUP85, RHAG, JOSD1, LRRC14, TMEM9, STARD10, RAB3IL1, ANKRD26, PKHD1L1, ERMAP, LIG1, NDUFB2, PCNA,
KEL, LMNA, POPDC2, ATP5MF, SLC43A3, SLC43A1, IFRD2, ANK1, FCHO1, TNFAIP2, PCCB, RNF213, DYM, CDC6, SLC29A1, CCNE1, ARHGAP23, HMBS, AP1B1, ALAS2, USP32, AMPD3, ALDH18A1, MCM4, NDUFB9,
ZFTRAF1, BLVRB, CELA1, SOD1, FECH, VANGL1, DCK, FADS3, ABCB10, CNN3, PAK1IP1, MYO1D, DCLRE1A, TRIM10, SH2D4A, ADD1, FADS1, DLGAP5, MCM2, RGS10, PSMC2, CARHSP1, CDC34, TOMM6, CNNM2,
SLC16A10
